positive regulation of protein folding
Homo sapiens, Gene Ontology annotations

Any process that activates or increases the frequency, rate or extent of protein folding.

Identifier: GO:1903334
Synonyms: up regulation of protein folding; up-regulation of protein folding; upregulation of protein folding
Parent terms: is a positive regulation of cellular process; is a regulation of protein folding
Regulates: positively regulates protein folding
Child terms with annotated genes: positive regulation of protein refolding (1)
Aspect: biological process
Evidence codes: IDA direct assay; IEA electronic annotation; IMP mutant phenotype; ISS sequence or structural similarity

Genes annotated directly (3):
- POFUT2 (protein O-fucosyltransferase 2): involved in, IMP PMID:25544610
- GRN (granulin precursor): involved in, ISS; IEA
- DNAJB1 (DnaJ heat shock protein family (Hsp40) member B1): involved in, IDA PMID:23921388

Further genes annotated to more specific terms (1):
NAA10
